detection of mechanical stimulus involved in sensory perception of touch (GO:0050976)
Mus musculus, miEAA, GO Annotations indirect mature

microRNAs (7):
mmu-miR-7b-5p, mmu-miR-297a-5p, mmu-miR-34b-5p, mmu-miR-362-5p, mmu-let-7b-5p, mmu-miR-301b-3p, mmu-miR-15a-5p
